# malignant histiocytic disease

Organism: Homo sapiens
Source: Rat Genome Database disease ontology annotations
Evidence codes: ISS sequence or structural similarity

Distinctive neoplastic disorders of histiocytes. Included are malignant neoplasms of MACROPHAGES and DENDRITIC CELLS.

Genes annotated directly (1):
- RCBTB2 (RCC1 and BTB domain containing protein 2): ISS from MouseDO

Further genes annotated to more specific terms (4):
DCLRE1C, RAG1, RAG2, STAT3

Identifier: DOID:2570
Synonyms: Malignant Histiocytic Disorder
Parent terms: is a histiocytosis; is a Neoplasms by Histologic Type
Child terms with annotated genes: histiocytic sarcoma (3); follicular dendritic cell sarcoma (1)
